# SLC2A1-AS1

Organism: Homo sapiens
Source: Enrichr library lncHUB lncRNA Co-Expression
Set type: genes whose expression correlates most with the named gene across public RNA-seq samples
Resource: https://amp.pharm.mssm.edu/lnchub/

Genes (100):
SPAG4, NECTIN1, TRIM29, LEMD1, PCGF1, METTL26, XXYLT1, LIPT2, CCDC24, SLC2A1, STON2, STMP1, TMEM234, TMEM134, ARTN, CLMB, COA8, COX5B, HIKESHI, DPY30, NAA38, BANF1, C12orf56, ZNF467, C19orf53,
KLK8, BCL7C, RNF7, BBLN, TSLIG1, SVBP, MRPL52, CITED4, ZNF503, ZMYND12, ZNF691, NCBP2AS2, AHNAK2, WDR53, WNT10A, BOLA3, PDK1, PGLS, YDJC, AGBL5, ERI3, NBDY, GJA9, PPP1R14B, ALKBH6,
MTFP1, MIX23, ATP5MF, IAH1, MRPS15, CATSPERH, VDAC2, ZCRB1, ZFPL1, TMEM223, NDUFS5, TMEM256-PLSCR3, POLR2H, DPCD, ATP5MJ, PPIH, WDR54, MIF, ADM, TMEM269, NDRG1, PPIE, EBNA1BP2, OST4, NDUFB4,
GAPDH, BLACAT1, HOMEZ, CHRNE, FAM162A, C1orf50, PERP, KCTD1, PEDS1, YBX1, NFYC, HSPB1, TMEM69, FAM90A1, NXPH4, METTL5, DGUOK, PRICKLE3, NDUFS8, TIMMDC1, POLR2J, TPI1, ALG3, POLR2J2, OTUB1
